Phenotype: Thyroid defect in oxidation and organification of iodide
Species: Homo sapiens
Database: Human Phenotype Ontology gene annotations
Identifier: HP:0008263
Parent terms: is a Abnormality of thyroid physiology

Genes with this phenotype in their diseases (6):
- DUOX2 (dual oxidase 2): Familial thyroid dyshormonogenesis (ORPHA:95716, frequent); Genetic transient congenital hypothyroidism (ORPHA:226316, frequent)
- DUOXA2 (dual oxidase maturation factor 2): Familial thyroid dyshormonogenesis (ORPHA:95716, frequent)
- IYD (iodotyrosine deiodinase): Familial thyroid dyshormonogenesis (ORPHA:95716, frequent)
- SLC5A5 (solute carrier family 5 member 5): Familial thyroid dyshormonogenesis (ORPHA:95716, frequent)
- TG (thyroglobulin): Familial thyroid dyshormonogenesis (ORPHA:95716, frequent)
- TPO (thyroid peroxidase): Familial thyroid dyshormonogenesis (ORPHA:95716, frequent); thyroid dyshormonogenesis 2A (OMIM:274500, 1/1)
